Organism: Homo sapiens
Source: DisGeNET, curated associations
Class: Disease or Syndrome

Associated genes (8):
- TNF (tumor necrosis factor): score 0.40; CTD; 1 papers
- IL1A (interleukin 1 alpha): score 0.31; CTD; 1 papers
- ATP1A4 (ATPase Na+/K+ transporting subunit alpha 4): score 0.30; CTD; 1 papers
- IL1B (interleukin 1 beta): score 0.30; CTD; 1 papers
- IL1RN (interleukin 1 receptor antagonist): score 0.30; CTD; 1 papers
- RBM26 (RNA binding motif protein 26): score 0.30; CTD; 1 papers
- FLACC1 (flagellum associated containing coiled-coil domains 1): score 0.30; CTD; 1 papers
- FNBP1P1 (formin binding protein 1 pseudogene 1): score 0.30; CTD; 1 papers

Disease: Anthracosis
UMLS: C0003165
